Organism: Homo sapiens
Source: Harmonizome dataset TISSUES Text-mining Tissue Protein Expression Evidence Scores
Set type: tissue
Association: protein-tissue associations from automated text-mining of biomedical literature
Measurement: association by text-mining

Genes (68):
TH, TAC1, CBS, GGN, LPXN, P2RX2, TRPC7, DRD2, KCNK9, NPY, SLC7A4, NLRP1, BLK, CALCA, P2RX3, KCNQ5, REN, DECR1, CTBP2, LTF, NTS, BCO1, NPB, FRS2, PRB3,
TRPV1, AVP, ADCY10, SRRM1, GAL, EDN2, GUCY2C, TRPC5, NPR1, DDC, CYBB, PDYN, ASIC1, NPPA, TRPC4, KCNQ2, HTR3A, NPTXR, PTPN3, HCN2, PANX1, KCNA4, FOS, ADCYAP1, ARHGEF12,
SIX1, CTH, HMOX2, EPO, DNAH8, CFP, NTSR1, KCNA5, TRPC1, AMD1, CFD, DBH, EDNRA, POMC, KCNK3, TRPC3, CA3, KNG1

Gene set: carotid sinus nerve
Carotid branch of glossopharyngeal nerve. (BRENDA Tissue and Enzyme Source Ontology, BTO_0004978)
